Organism: Nakaseomyces glabratus CBS 138
Source: Candida Genome Database phenotype annotations

Genes whose perturbation gives this phenotype (6):
- SIR2 (SIR2): null, haploid, classical genetics, decreased sub-telomeric silencing of a URA3 reporter construct PMID:18836091; null, haploid, classical genetics, decreased sub-telomeric silencing PMID:18836091
- YKU80 (ATP-dependent DNA helicase YKU80): null, haploid, classical genetics, decreased sub-telomeric silencing of a URA3 reporter construct PMID:18836091; null, haploid, classical genetics, decreased sub-telomeric silencing PMID:18836091
- YKU70 (ATP-dependent DNA helicase YKU70): null, haploid, classical genetics, decreased sub-telomeric silencing PMID:18836091; null, haploid, classical genetics, decreased sub-telomeric silencing of a URA3 reporter construct PMID:18836091
- RIF1 (DNA-binding protein RIF1): null, haploid, classical genetics, decreased sub-telomeric silencing of a URA3 reporter construct PMID:18836091; null, haploid, classical genetics PMID:15686568; null, haploid, classical genetics, decreased sub-telomeric silencing PMID:18836091
- SIR3 (chromatin-silencing protein SIR3): null, haploid, classical genetics, decreased sub-telomeric silencing of a URA3 reporter construct PMID:18836091; null, haploid, classical genetics, decreased sub-telomeric silencing PMID:18836091
- SIR4 (chromatin-silencing protein SIR4): null, haploid, classical genetics, decreased sub-telomeric silencing of a URA3 reporter construct PMID:18836091; null, haploid, classical genetics, decreased sub-telomeric silencing PMID:18836091

Phenotype: silencing: decreased
Repression of transcription by altering the structure of chromatin, e.g. by conversion of large regions of DNA into an inaccessible state often called heterochromatin.
